Organism: Homo sapiens
Source: Probes & Drugs

Targets (7):
- AURKA (aurora kinase A): inhibitor; biochemical pActivity 8.92
- KDR (kinase insert domain receptor): inhibitor; biochemical pActivity 8.6
- FGFR3 (fibroblast growth factor receptor 3): inhibitor; biochemical pActivity 8.46
- FLT1 (fms related receptor tyrosine kinase 1): inhibitor; biochemical pActivity 8.62
- AURKB (aurora kinase B): inhibitor; biochemical pActivity 8.48
- JAK2 (Janus kinase 2): inhibitor; biochemical pActivity 9.12
- FGFR1 (fibroblast growth factor receptor 1): inhibitor; biochemical pActivity 8.64

Compound: tinengotinib
